Organism: Homo sapiens
Source: miEAA, GO Annotations indirect mature

microRNAs (2):
- hsa-miR-25-3p
- hsa-miR-615-3p

microRNA set: diphthine methylesterase activity (GO:0061685)
